GO term: negative regulation of cell adhesion mediated by integrin
Species: Bos taurus
Database: Gene Ontology annotations
Description: Any process that stops, prevents, or reduces the frequency, rate, or extent of cell adhesion mediated by integrin.
Identifier: GO:0033629
Synonyms: negative regulation of cell adhesion mediated by integrin complex
Parent terms: is a negative regulation of cell adhesion; is a regulation of cell adhesion mediated by integrin
Regulates: negatively regulates cell adhesion mediated by integrin
Child terms with annotated genes: negative regulation of cell-cell adhesion mediated by integrin (2)
Aspect: biological process
Evidence codes: IEA electronic annotation; ISS sequence or structural similarity

Genes annotated directly (3):
- CYP1B1 (cytochrome P450 family 1 subfamily B member 1): involved in, IEA
- HRG (histidine rich glycoprotein): involved in, IEA; ISS
- EFNA1 (ephrin A1): involved in, IEA

Further genes annotated to more specific terms (2):
- WNK1 (WNK lysine deficient protein kinase 1)
- SWAP70 (switching B cell complex subunit SWAP70)
